Gene set: OLLR(WBbt:0004444)
Species: Caenorhabditis elegans
Database: WormEnrichr library Anatomic Associations WormBase 2018
Set type: genes associated with an anatomical structure

Genes (39):
- ace-1 (Acetylcholinesterase 1)
- arl-13 (ADP-ribosylation factor-like protein 13B)
- arl-6 (ADP-ribosylation factor-like protein 6)
- atg-18 (Autophagy-related protein 18)
- bbs-5 (BBSome complex member bbs-5)
- C33A12.4 (TFIP11)
- casy-1 (Calsyntenin C-terminal domain-containing protein;Secreted calsyntenin-1)
- che-13 (Intraflagellar transport protein che-13)
- che-2 (WD_REPEATS_REGION domain-containing protein)
- clc-6 (Clc-like protein)
- coel-1 (Tubulin-specific chaperone cofactor E-like protein)
- dop-6 (G-protein coupled receptors family 1 profile domain-containing protein)
- dylt-2 (Tctex1 domain-containing protein 2)
- eat-4 (Major facilitator superfamily (MFS) profile domain-containing protein;putative vesicular glutamate transporter eat-4)
- efn-2 (Ephrin RBD domain-containing protein)
- egl-3 (Neuroendocrine convertase 2)
- goa-1 (Guanine nucleotide-binding protein G(o) subunit alpha)
- grd-8 (Ground-like domain-containing protein)
- hecw-1 (E3 ubiquitin-protein ligase hecw-1)
- idpp-1 (SXP/RAL-2 family protein Ani s 5-like cation-binding domain-containing protein)
- jbts-14 (Transmembrane protein 237 homolog)
- let-756 (Protein let-756)
- madd-4 (Protein madd-4)
- myrf-1 (Myelin regulatory factor homolog 1, N-terminal)
- nphp-1 (Nephrocystin-1-like protein)
- nphp-4 (uncharacterized protein)
- osm-5 (Intraflagellar transport protein 88 homolog)
- paqr-1 (Adiponectin receptor protein 1;Progestin and adipoQ receptor-like protein 1)
- pdfr-1 (Calcitonin receptor-like protein 1)
- ric-4 (Synaptosomal-associated protein)
- ser-2 (G-protein coupled receptors family 1 profile domain-containing protein;Tyramine receptor Ser-2)
- sox-2 (HMG box domain-containing protein;Transcription factor sox-2)
- tub-1 (Tubby protein homolog 1)
- uig-1 (PH domain-containing protein;Protein vav)
- unc-103 (Cyclic nucleotide-binding domain-containing protein;Potassium voltage-gated channel unc-103)
- unc-5 (Netrin receptor unc-5)
- unc-7 (Innexin;Innexin unc-7)
- unc-9 (Innexin;Innexin unc-9)
- vab-3 (Paired box protein 6 homolog)
